Life stage: 349 min post first-cleavage Ce
Species: Caenorhabditis elegans
Database: WormBase development annotations
Description: The time period encompassing the 349th minute post first cleavage at 20 Centigrade with respect to Sulston's lineage tree.
Identifier: WBls:0000460
Parent terms: is a occurrent; is a C. elegans life stage occurring during enclosing embryo; part of enclosing embryo Ce

Genes expressed at this stage: WBPaper00040986 (57):
alr-1 ama-1 attf-4 C25D7.10 C50F7.5 cdc-5L ceh-16 ceh-21 ceh-41 ceh-43 ceh-6 cep-1 cnd-1 dhhc-10 die-1 dsl-1 egl-27 egl-5 elt-1 elt-6 eor-1 F21D5.9 fkh-4 gadr-1 ges-1
glp-1 lin-26 lin-32 lin-39 lsy-27 mab-5 madf-10 mnm-2 moe-3 myrf-2 nfyb-1 nhr-171 nhr-23 nhr-25 nhr-49 nhr-68 nhr-69 pal-1 pgp-3 pha-4 R144.3 rad-54.L2 rbm-26 saeg-2 sdz-28
sup-37 swsn-7 tbx-8 tps-2 ttx-3 unc-130 zip-8
